TMEM51
Homo sapiens, miEAA, NPInter mature

microRNAs (6):
hsa-miR-3187-3p hsa-miR-488-3p hsa-miR-3151-5p hsa-miR-4318 hsa-miR-924 hsa-miR-760
